Organism: Mus musculus
Source: miEAA, miRTarBase mature

microRNAs (5):
mmu-miR-26a-5p, mmu-miR-1964-3p, mmu-miR-377-3p, mmu-miR-5112, mmu-let-7b-5p

microRNA set: Igdcc4
